# larval multidendritic class III neuron

Organism: Drosophila melanogaster
Source: Alliance of Genome Resources curated wild-type expression

Larval dendritic arborizing neuron with long primary and secondary dendrites that have spiked protrusions along most of their length and at the ends of major branches (Grueber et al., 2002).

Genes expressed here (8):
- nompC (no mechanoreceptor potential C): (third instar larval stage, in situ reporter) PMID:24204935; (third instar larval stage, in situ reporter) PMID:33137117; 3 more
- Piezo (piezo): (third instar larval stage, in situ reporter) PMID:22343891
- ppk (pickpocket): (third instar larval stage, in situ reporter)
- Rtca (RNA 3'-terminal phosphate cyclase): (larval stage, immunohistochemistry) PMID:25961792
- smid (smallminded): (third instar larval stage, in situ reporter) PMID:23103192
- ss (spineless): (second instar larval stage, in situ reporter) PMID:19778508; (embryonic stage 17(ii), in situ reporter) PMID:19778508; 8 more
- subdued (subdued): (larval stage, in situ reporter) PMID:36688373
- tutl (turtle): (third instar larval stage, in situ reporter) PMID:23103192; (third instar larval stage, immunohistochemistry) PMID:19783736; 2 more

Further genes annotated to more specific terms (5):
ct, dar1, kn, RluA-1, sn

Identifier: FBbt:00007274
Synonyms: class III da; class III dendritic arborising neuron; class III dendritic arborizing neuron; larval C3da; MD III neuron; multidendritic sensory neuron class III
Parent terms: is a dendritic arborizing neuron; is a larval multidendritic neuron
Child terms with annotated genes: larval dorsal multidendritic neuron ddaA (5); larval thoracic lateral multidendritic neuron ldaB (3); larval ventral multidendritic neuron vdaD (2); larval abdominal lateral multidendritic neuron ldaB (1); abdominal ventral multidendritic neuron v'dap (3); larval dorsal multidendritic neuron ddaF (4)
